Gouty Arthritis
Homo sapiens, Enrichr library GeDiPNet 2023

Set type: genes associated with a disease
Resource: http://gedipnet.bicnirrh.res.in/

Genes (159):
A1CF, AADACL2-AS1, ABCA1, ABCC8, ABCC9, ABCG1, ABCG2, ACVR2A, ADPGK-AS1, ALDH1A2, ALDH2, ALG1L3P, ALX4, AP5B1, ATP1A4, ATXN2, B4GALT1-AS1, BABAM2, BAIAP2, BAZ1B, BCAS3, BCL7B, BDKRB2, CARMIL1, CD160,
CFTR, CLNK, CNIH2, CNTN5, CRIP3, CT69, CUX2, CYP2C8, CYP2E1, FAM53A, FAM86MP, FBXO22, FGFR2, FNDC4, FRK, FSTL4, GCKR, GPN1, GTF3C2, H1-2, H1-6, H2AC1, H2AC4, H2AC5P, H2AC6,
H2BC1, H2BC2P, H2BC4, H2BP5, H3C2, H4C2, H4C3, HFE, HGF, HLF, HNF1A, HNF1A-AS1, HNF4G, IFT172, IGF1R, INHBC, INHBE, INSR, JAZF1, KAT5, KCNQ1, KRT8P26, KRTCAP3, LHFPL3, LINC01010,
LINC01229, LINC01460, LINC02537, MACROD1, MAP3K11, MAP4K2, MAPK6, MEPE, MLXIP, MLXIPL, MPV17, MRPL33, MUC1, MUC22, NALCN, NIPAL1, NRBP1, NRG4, NRXN2, NRXN2-AS1, NUDT17, NXPH4, OR7E35P, ORC4, OVOL1,
PDE1C, PDZK1, PKD2, POLR3C, POMC, PPARD, PPM1G, PPM1K-DT, PRKAG2, PRKCA, PTPRD, PYGM, QRICH2, R3HDM2, RAB27B, RAF1P1, RARB, RBFOX1, RELA-DT, RFX3-DT, RNASEH2C, RNF115, RREB1, SCGN, SFMBT1,
SH2B3, SHLD2, SLC13A3, SLC16A9, SLC17A1, SLC17A2, SLC17A3, SLC17A4, SLC22A1, SLC22A11, SLC22A12, SLC22A7, SLC2A9, SLC4A1AP, SLC5A6, SLC67A1-AS, SNX17, SPATA31H1, SPP1, TBL2, TPST1, TRIM38, TRIM46, TRIM54, UBE2Q2,
VDR, VHRT, WDR1, WNT5B, ZMYM6, ZNF512, ZNF513, ZNF518B, ZSCAN31
